# negative regulation of coagulation

Organism: Homo sapiens
Source: Harmonizome dataset GO Biological Process Annotations 2023
Set type: biological process
Association: gene-biological process associations from curated gene annotations
Measurement: association by literature curation

Any process that stops, prevents, or reduces the frequency, rate or extent of coagulation. (Gene Ontology, GO_0050819)

Genes (13):
HS3ST6, SERPINE2, TFPI, THBD, PROCR, ADTRP, EDN1, VTN, PROC, APOH, KNG1, SERPINE1, APOE

Link: http://amigo.geneontology.org/amigo/term/GO_0050819
